brain development
Homo sapiens, Gene Ontology annotations

The process whose specific outcome is the progression of the brain over time, from its formation to the mature structure. Brain development begins with patterning events in the neural tube and ends with the mature structure that is the center of thought and emotion. The brain is responsible for the coordination and control of bodily activities and the interpretation of information from the senses (sight, hearing, smell, etc.).

Identifier: GO:0007420
Parent terms: is a animal organ development; part of central nervous system development; part of head development
Child terms with annotated genes: ventricular system development (9); trigeminal sensory nucleus development (2); forebrain development (251); midbrain development (72); hindbrain development (84); midbrain-hindbrain boundary development (2); brain morphogenesis (17)
Aspect: biological process
Further genes annotated only to more specific terms: 335
Evidence codes: IBA biological aspect of ancestor; IDA direct assay; IEA electronic annotation; IEP expression pattern; IMP mutant phenotype; ISS sequence or structural similarity; NAS non-traceable author statement; TAS traceable author statement

Genes annotated directly (81):
- ABCB6 (ATP binding cassette subfamily B member 6 (LAN blood group)): involved in, IMP PMID:22100072
- ADGRG1 (adhesion G protein-coupled receptor G1): involved in, IMP PMID:15044805; IEA
- AFF2 (ALF transcription elongation factor 2): involved in, TAS PMID:8673086
- AFG2A (AAA ATPase AFG2A): involved in, IMP PMID:26299366
- AGTR2 (angiotensin II receptor type 2): involved in, NAS PMID:12089445
- ANAPC7 (anaphase promoting complex subunit 7): involved in, IMP PMID:34942119
- ARNT2 (aryl hydrocarbon receptor nuclear translocator 2): involved in, IMP PMID:24022475
- ATXN1 (ataxin 1): involved in, ISS; IBA; IEA
- ATXN1L (ataxin 1 like): involved in, IBA; IEA
- BPTF (bromodomain PHD finger transcription factor): involved in, IMP PMID:14609955; NAS PMID:14609955
- CA10 (carbonic anhydrase 10 (inactive)): involved in, NAS PMID:11311946
- CDK5R1 (cyclin dependent kinase 5 regulatory subunit 1): involved in, NAS PMID:10915792; ISS; IBA; IEA
- CDK5RAP1 (CDK5RAP1 mitochondrial tRNA methylthiotransferase): involved in, NAS PMID:10915792
- CDK5RAP2 (CDK5 regulatory subunit associated protein 2): involved in, NAS PMID:10915792; ISS; IEA
- CDK5RAP3 (CDK5 regulatory subunit associated protein 3): involved in, NAS PMID:10915792
- CHD8 (chromodomain helicase DNA binding protein 8): involved in, IMP PMID:24998929; IBA
- CLN5 (CLN5 lysosomal BMP synthase): involved in, IEP PMID:10992246
- CNTNAP2 (contactin associated protein 2): involved in, TAS PMID:10624965
- COL4A1 (collagen type IV alpha 1 chain): involved in, IMP PMID:16107487
- CTNS (cystinosin, lysosomal cystine transporter): involved in, IMP PMID:17471495
- DHX37 (DEAH-box helicase 37): involved in, IMP PMID:31256877
- DLX2 (distal-less homeobox 2): involved in, TAS PMID:7590232
- DSCAML1 (DS cell adhesion molecule like 1): involved in, IDA PMID:12051741
- EGR2 (early growth response 2): involved in, TAS PMID:9537424
- EML1 (EMAP like 1): involved in, IMP PMID:24859200; ISS; IEA
- EOMES (eomesodermin): involved in, IMP PMID:17353897; IEA
- FOXG1 (forkhead box G1): involved in, TAS PMID:7599184; TAS PMID:7959731; IEA
- FOXJ1 (forkhead box J1): involved in, NAS PMID:9096351; IEA; ISS (occurs in choroid plexus epithelial cell) PMID:9073514
- GIT1 (GIT ArfGAP 1): involved in, IEA; IBA
- GIT2 (GIT ArfGAP 2): involved in, IEA; IBA
- GPR158 (G protein-coupled receptor 158): involved in, ISS (part of positive regulation of neurotransmitter secretion; part of cognition); IEA
- GRIN1 (glutamate ionotropic receptor NMDA type subunit 1): involved in, NAS PMID:17526495
- GRIN2A (glutamate ionotropic receptor NMDA type subunit 2A): involved in, NAS PMID:17526495
- GRIN2B (glutamate ionotropic receptor NMDA type subunit 2B): involved in, NAS PMID:17526495
- GRIN2C (glutamate ionotropic receptor NMDA type subunit 2C): involved in, NAS PMID:17526495
- GRIN2D (glutamate ionotropic receptor NMDA type subunit 2D): involved in, NAS PMID:17526495
- HAP1 (huntingtin associated protein 1): involved in, NAS PMID:7477378
- HESX1 (HESX homeobox 1): involved in, TAS PMID:9620767
- HSPG2 (heparan sulfate proteoglycan 2): involved in, TAS PMID:21126803; IEA
- IER3IP1 (immediate early response 3 interacting protein 1): involved in, IDA PMID:33122427
- MACROH2A2 (macroH2A.2 histone): involved in, IMP PMID:19734898
- MAP1S (microtubule associated protein 1S): involved in, IEA; ISS PMID:15528209
- MAST1 (microtubule associated serine/threonine kinase 1): involved in, IMP PMID:30449657; IBA; IEA
- MDGA1 (MAM domain containing glycosylphosphatidylinositol anchor 1): involved in, ISS PMID:15019943
- MFSD2A (MFSD2 lysolipid transporter A, lysophospholipid): acts upstream of, ISS (happens during neonate stage) | acts upstream of or within, IMP PMID:26005865; IMP (causally upstream of cognition) PMID:26005868 | involved in, IEA
- NDUFS4 (NADH:ubiquinone oxidoreductase subunit S4): involved in, IMP PMID:14765537
- NFIB (nuclear factor I B): involved in, IMP PMID:30388402
- NIPBL (NIPBL cohesin loading factor): involved in, IMP PMID:8291537; IBA
- NKX2-1 (NK2 homeobox 1): involved in, IMP PMID:11971878
- NKX2-2 (NK2 homeobox 2): involved in, TAS PMID:1346742
- NNAT (neuronatin): involved in, TAS PMID:8813377; IEA
- PHGDH (phosphoglycerate dehydrogenase): involved in, TAS PMID:8758134
- POMK (protein O-mannose kinase): involved in, TAS PMID:23929950
- POU6F1 (POU class 6 homeobox 1): involved in, TAS PMID:7908264
- PPT1 (palmitoyl-protein thioesterase 1): involved in, IMP PMID:7637805
- PROX1 (prospero homeobox 1): involved in, IEP PMID:8812486
- PTPN11 (protein tyrosine phosphatase non-receptor type 11): involved in, IMP PMID:11704759
- QARS1 (glutaminyl-tRNA synthetase 1): involved in, IMP PMID:24656866
- RAB3GAP1 (RAB3 GTPase activating protein catalytic subunit 1): involved in, IMP PMID:20512159; IBA
- RBBP4 (RB binding protein 4, chromatin remodeling factor): involved in, NAS PMID:14609955
- RBBP7 (RB binding protein 7, chromatin remodeling factor): involved in, NAS PMID:14609955
- ROBO2 (roundabout guidance receptor 2): involved in, IEP PMID:10197527; IEA
- ROGDI (rogdi atypical leucine zipper): involved in, IMP PMID:25565929
- SETD1A (SET domain containing 1A, histone lysine methyltransferase): involved in, IMP PMID:31197650
- SHROOM4 (shroom family member 4): involved in, IDA PMID:16249884
- SIX3 (SIX homeobox 3): involved in, TAS PMID:10369266; IBA
- SMARCA1 (SNF2 related chromatin remodeling ATPase 1): involved in, IMP PMID:14609955; NAS PMID:14609955
- SOX6 (SRY-box transcription factor 6): involved in, IDA PMID:32442410
- TBC1D23 (TBC1 domain family member 23): involved in, IMP PMID:28823706; IMP PMID:28823707
- TBR1 (T-box brain transcription factor 1): involved in, TAS PMID:7619531; IEA
- TMX2 (thioredoxin related transmembrane protein 2): involved in, IMP PMID:31735293; IBA
- TUBGCP2 (tubulin gamma complex component 2): involved in, IMP PMID:31630790
- UBE3A (ubiquitin protein ligase E3A): involved in, TAS PMID:8988171
- UFC1 (ubiquitin-fold modifier conjugating enzyme 1): involved in, IMP PMID:29868776
- UFM1 (ubiquitin fold modifier 1): involved in, IMP PMID:29868776
- UGP2 (UDP-glucose pyrophosphorylase 2): involved in, IMP PMID:31820119
- UNC5C (unc-5 netrin receptor C): involved in, TAS PMID:9782087
- VCX3A (variable charge X-linked 3A): involved in, IMP PMID:10903929; IBA
- ZIC1 (Zic family zinc finger 1): involved in, IDA PMID:8542595; IEA
- ZIC2 (Zic family zinc finger 2): involved in, TAS PMID:9771712
- ZNF335 (zinc finger protein 335): involved in, IMP PMID:23178126; IBA; IEA

Genes annotated directly: involved in, IEA (18):
ECE2, POU3F1, POU3F2, POU3F4, APOD, HSD17B7, POU3F3, GRIN3A, MACO1, ROBO3, KCNA1, SLC1A1, CITED1, MACROD2, DIAPH1, CCDC141, ROBO1, BRINP1

Genes annotated directly: involved in, IBA (49):
SOX21, AMIGO3, MEIS2, SOX14, SOX15, EMX2, PAX6, RTN1, AMIGO1, CDK5R2, CNTN5, PBX3, MEIS3P2, PAX4, SOX1, SCT, MEIS1, AMIGO2, PBX1, NRG1, VCX3B, DISC1, PBX4, CXCR4, VAX2,
CNTN1, SOX2, RTN2, SOX11, MEIS3, JHY, VCX, SOX3, RTN4, NOTO, VCX2, SOX4, MEIS3P1, GRHL2, NRCAM, RTN3, SOX12, PBX2, LMTK1, NFASC, EMX1, GSX1, VAX1, VCY

Genes annotated directly: involved in, ISS; IEA (19):
- AIM2 (absent in melanoma 2)
- BAG6 (BAG cochaperone 6)
- CIC (capicua transcriptional repressor)
- CX3CR1 (C-X3-C motif chemokine receptor 1)
- DMBX1 (diencephalon/mesencephalon homeobox 1)
- DNAJC30 (DnaJ heat shock protein family (Hsp40) member C30)
- EPHA7 (EPH receptor A7)
- HES5 (hes family bHLH transcription factor 5)
- MATCAP1 (microtubule associated tyrosine carboxypeptidase 1)
- MINK1 (misshapen like kinase 1)
- PCDH18 (protocadherin 18)
- PLXNB2 (plexin B2)
- PTCH1 (patched 1)
- SCYL2 (SCY1 like pseudokinase 2)
- SLC23A1 (solute carrier family 23 member 1)
- SLC6A17 (solute carrier family 6 member 17)
- SMG9 (SMG9 nonsense mediated mRNA decay factor)
- TGFBR2 (transforming growth factor beta receptor 2)
- UTP3 (UTP3 small subunit processome component)

Genes annotated directly: involved in, ISS (14):
- KDM4B (lysine demethylase 4B)
- RELN (reelin)
- NCOA6 (nuclear receptor coactivator 6)
- NF1 (neurofibromin 1)
- CAPN15 (calpain 15)
- DDIT4 (DNA damage inducible transcript 4)
- CNTN4 (contactin 4)
- NES (nestin)
- PHF8 (PHD finger protein 8)
- SHROOM2 (shroom family member 2)
- BGLAP (bone gamma-carboxyglutamate protein)
- RAB18 (RAB18, member RAS oncogene family)
- FOXR1 (forkhead box R1)
- EEF1AKMT4-ECE2 (EEF1AKMT4-ECE2 readthrough)

Complexes and other annotated entities (1):
- NuRF chromatin remodeling complex: involved in, NAS PMID:14609955
